Organism: Homo sapiens
Source: Gene Ontology annotations
Aspect: biological process
Evidence codes: IMP mutant phenotype

Genes annotated directly (1):
- ABCC5 (ATP binding cassette subfamily C member 5): involved in, IMP PMID:10893247

GO term: cGMP transport
The directed movement of cyclic GMP (cGMP), into, out of or within a cell.
Identifier: GO:0070731
Synonyms: cyclic GMP transport
Parent terms: is a guanine nucleotide transport; is a purine ribonucleotide transport; is a cyclic nucleotide transport
